# TBX18 (T-box transcription factor 18)

Organism: Homo sapiens
Source: ChEA3 tissue library, heart
Content: genes co-expressed with the factor in samples of this tissue

Co-expressed genes (300):
ZNF469, KIRREL1, CHD3, PLXNB2, ADGRA2, MMP14, WNT2B, TBC1D9, CDH11, POGLUT2, VASN, LAMB1, AGRN, NEK6, TSPAN5, MEX3B, ARSI, TNS3, TCAF1, TMSB10, COL3A1, COL5A2, RRBP1, SLC36A1, ASAP2,
MARVELD1, FKBP10, COL1A2, PLOD1, SCRN1, PLK2, CLEC11A, C1QTNF6, MEST, XPNPEP1, C17orf100, TRANK1, STAT1, PLS3, HHIPL1, TTYH3, ITGA3, EVC, MYRF, KSR1, GPX8, TWF1, ANTXR1, SLIT3, EXT2,
CHSY1, PARP4, P4HB, GALNT2, CLDN15, HDLBP, CUL7, KIF3B, CMTM1, HIF1A, GLIS3, LGALS2, PLAGL1, WDFY1, SHC3, AMOTL2, TTC8, SEC24D, FZD6, CNPY4, EGFR, HSPG2, VIM, SLC2A10, CANT1,
ALDH18A1, DPP4, SLC9D1, SUSD1, CTD-2514C3.1, SUMF1, TRAM2, OAT, NIBAN2, IRAK1, SEC31A, MRC2, FKBP9, SCARB2, EMILIN1, AMPD2, SLC26A2, PXDN, STON1, BACE1, PIK3R2, ENTPD7, DTD2, VPS41, LIPA,
TPST1, MAN1B1, COL4A2, CCNG2, PIEZO2, SHC1, F2R, ABCC1, LDOC1, ECE1, PKD2, RETREG2, SEL1L3, PPIB, COL5A1, ATRN, BNC1, ISY1-RAB43, RAI14, BOK, TCAF1P1, TBC1D9B, GANAB, SNX33, STAT2,
ZNF229, CNTNAP1, MATN2, DOCK7, MTMR11, SERPINH1, GALNT9, GNG12, FBLN2, LASP1, GTF2H1, RAB7B, ADAM10, RP11-686D22.7, FNBP1, HGD, CERCAM, DCTD, DZIP1, MAML2, TM9SF1, MYH10, SUMF2, ATP8B2, ANKIB1,
SEC61A1, PRKCA, PLXNA3, AC090094.1, RECK, TBC1D2B, MYO9B, HTR7P1, GLMP, PLXND1, COPB1, CD200, SLC26A1, FAM171A1, ANXA4, ARHGEF34P, OSR1, ZC3HAV1L, SNX30, AC112229.1, TMED3, XXYLT1, COLGALT1, PAPSS2, ZNF618,
CCDC80, NHLRC1, TSPAN8, SURF4, ATP13A3, ANXA5, SLFN12, ATP10D, IKBIP, DNAJC22, DSEL, YIPF5, SLC4A2, POLH, CIC, C1orf198, CAPN2, SARDH, LAMP2, PGM3, PIGG, NCS1, SPATA31H1, PTGIS, EXT1,
MOV10L1, LRRC59, SLC39A11, ARHGEF3, EFEMP1, ACLY, APMAP, ACTN4, CUL4B, MN1, CLMP, XPO6, ADAM9, PTK7, PDIA3, SSR2, QSOX1, MINPP1, SUFU, AHRR, PRSS23, TMEM181, CEMIP2, STIMATE, MICAL2,
CCNYL1, G6PD, SCARF2, NAGLU, SEMA4F, TLL1, SLC22A23, ANXA8L1, RP11-686D22.3, GALNT10, GPR156, ARHGEF5, AP1S1, PTTG1IP, STT3A, CEP170, ATP7B, CEMIP, SCAMP4, DOK1, SMG6, MAP3K12, TMEM151A, FKBP14, AP2A1,
TP53, ASPHD1, MCFD2, EVA1A, GLS, GSDME, MEGF6, IL10RB, SLC38A10, DDOST, ZFHX4, MGARP, UBE2Z, PIEZO1, ATP2C1, NECAP2, SEC16A, HEG1, BNIP3L, TRAF3, KLHL5, CDC25B, LMF1, PTPRF, SYDE1,
FAM171B, MBTPS2, CROT, EXOC7, LOXL2, FKTN, PNMA2, FAM168A, ABL1, TMEM263, TSSK5P, SPOCK1, FAM114A1, ASCC3, SLC35B3, GALNS, WWTR1, TWSG1, SPARC, RAB11FIP5, TRAF7, PDLIM2, ZFYVE1, SGSH, DAPK1
